Set: Tongue-pericyte cell
Species: Homo sapiens
Database: Harmonizome dataset Tabula Sapiens Gene-Cell Associations
Description: pericyte cell from tongue associated with CL_0000669 (Tabula Sapiens)
Set type: cell type
Association: gene-cell type associations by differential expression of gene across cell types
Measurement: gene expression by RNA-seq

Genes (100):
- OPN4 (opsin 4)
- CCDC102B (coiled-coil domain containing 102B)
- RGS16 (regulator of G protein signaling 16)
- SSTR2 (somatostatin receptor 2)
- RGS5 (regulator of G protein signaling 5)
- COX4I2 (cytochrome c oxidase subunit 4I2)
- GRIP2 (glutamate receptor interacting protein 2)
- WNT6 (Wnt family member 6)
- HIGD1B (HIG1 hypoxia inducible domain family member 1B)
- LGI4 (leucine rich repeat LGI family member 4)
- PRKAR2B (protein kinase cAMP-dependent type II regulatory subunit beta)
- TRPC6 (transient receptor potential cation channel subfamily C member 6)
- SLC38A11 (solute carrier family 38 member 11)
- MYH11 (myosin heavy chain 11)
- NCKAP5 (NCK associated protein 5)
- GPAT2 (glycerol-3-phosphate acyltransferase 2, mitochondrial)
- FMO3 (flavin containing dimethylaniline monoxygenase 3)
- ITGA7 (integrin subunit alpha 7)
- RCAN2 (regulator of calcineurin 2)
- NRIP2 (nuclear receptor interacting protein 2)
- ADRA2A (adrenoceptor alpha 2A)
- SCN4B (sodium voltage-gated channel beta subunit 4)
- KLHL23 (kelch like family member 23)
- APOLD1 (apolipoprotein L domain containing 1)
- ANGPT2 (angiopoietin 2)
- MYL9 (myosin light chain 9)
- HAPLN2 (hyaluronan and proteoglycan link protein 2)
- TPM2 (tropomyosin 2)
- ACTA2 (actin alpha 2, smooth muscle)
- TTN (titin)
- TPM1 (tropomyosin 1)
- PRPS2 (phosphoribosyl pyrophosphate synthetase 2)
- MYLK (myosin light chain kinase)
- SLC2A4 (solute carrier family 2 member 4)
- NOTCH3 (notch receptor 3)
- SEMA5B (semaphorin 5B)
- COXFA4L2 (cytochrome c oxidase hypoxia associated subunit FA4L2)
- PPP1R12B (protein phosphatase 1 regulatory subunit 12B)
- NMNAT2 (nicotinamide nucleotide adenylyltransferase 2)
- MYOM1 (myomesin 1)
- POPDC2 (popeye domain cAMP effector 2)
- FRZB (frizzled related protein)
- SMARCD3 (SWI/SNF related BAF chromatin remodeling complex subunit D3)
- HACD1 (3-hydroxyacyl-CoA dehydratase 1)
- RRAD (RRAD, Ras related glycolysis inhibitor and calcium channel regulator)
- ABCA3 (ATP binding cassette subfamily A member 3)
- ISYNA1 (inositol-3-phosphate synthase 1)
- ATP1B2 (ATPase Na+/K+ transporting subunit beta 2)
- ARHGEF17 (Rho guanine nucleotide exchange factor 17)
- GJA4 (gap junction protein alpha 4)
- NREP (neuronal regeneration related protein)
- C1QTNF1 (C1q and TNF related 1)
- PYGM (glycogen phosphorylase, muscle associated)
- TAGLN (transgelin)
- SYNPO2 (synaptopodin 2)
- CACNA2D2 (calcium voltage-gated channel auxiliary subunit alpha2delta 2)
- LDB3 (LIM domain binding 3)
- KCNE4 (potassium voltage-gated channel subfamily E regulatory subunit 4)
- EHHADH (enoyl-CoA hydratase and 3-hydroxyacyl CoA dehydrogenase)
- KHK (ketohexokinase)
- MOCS1 (molybdenum cofactor synthesis 1)
- PDE5A (phosphodiesterase 5A)
- HRC (histidine rich calcium binding protein)
- PPP1R14A (protein phosphatase 1 regulatory inhibitor subunit 14A)
- ASB2 (ankyrin repeat and SOCS box containing 2)
- PTGES3L (prostaglandin E synthase 3 like)
- SLC8A1 (solute carrier family 8 member A1)
- TMEM38A (transmembrane protein 38A)
- CCDC3 (coiled-coil domain containing 3)
- CACNB2 (calcium voltage-gated channel auxiliary subunit beta 2)
- STEAP4 (STEAP4 metalloreductase)
- SLC25A4 (solute carrier family 25 member 4)
- CSTB (cystatin B)
- RBPMS2 (RNA binding protein, mRNA processing factor 2)
- POPDC1 (popeye domain cAMP effector 1)
- RAB11FIP3 (RAB11 family interacting protein 3)
- RNF152 (ring finger protein 152)
- NR2F2 (nuclear receptor subfamily 2 group F member 2)
- GATM (glycine amidinotransferase)
- FILIP1 (filamin A interacting protein 1)
- RAMP1 (receptor activity modifying protein 1)
- ROM1 (retinal outer segment membrane protein 1)
- PBLD (phenazine biosynthesis like protein domain containing)
- CNFN (cornifelin)
- BAMBI (BMP and activin membrane bound inhibitor)
- SUSD2 (sushi domain containing 2)
- MMP15 (matrix metallopeptidase 15)
- DACT3 (dishevelled binding antagonist of beta catenin 3)
- SNTA1 (syntrophin alpha 1)
- APOC1 (apolipoprotein C1)
- NEBL (nebulette)
- ITGA8 (integrin subunit alpha 8)
- LAPTM4B (lysosomal protein transmembrane 4 beta)
- RBM24 (RNA binding motif protein 24)
- PGAM2 (phosphoglycerate mutase 2)
- DMPK (DM1 protein kinase)
- HSPB7 (heat shock protein family B (small) member 7)
- AK4 (adenylate kinase 4)
- SUSD5 (sushi domain containing 5)
- CRYAB (crystallin alpha B)
